GO term: raps-insc complex
Species: Gallus gallus
Database: Gene Ontology annotations
Description: Protein complex required for the asymmetric division of neuroblasts in Drosophila. Coordinates asymmetric localization of cell fate determinants with orientation of the mitotic spindle resulting in different daughter cells upon division. Localizes at the apical cortex of the neuroblast: Raps maintains, but does not initiate, Insc apically, while Insc segregates Raps asymmetrically. Complex appears to be conserved in mammals (composed of INSC and GPSM1 or GPSM2).
Identifier: GO:1990499
Synonyms: partner of inscuteable-inscuteable complex; Rapsynoid-Inscuteable complex
Parent terms: is a protein-containing complex; part of apical cortex
Aspect: cellular component
Evidence codes: IEA electronic annotation

Genes annotated directly (1):
- INSC (INSC spindle orientation adaptor protein): part of, IEA
